Organism: Drosophila melanogaster
Source: Gene Ontology annotations
Aspect: biological process
Evidence codes: IMP mutant phenotype; ISS sequence or structural similarity

Genes annotated directly (2):
- Chd64 (Chd64): involved in, ISS PMID:9778506
- Pkd2 (Polycystic kidney disease 2): involved in, IMP PMID:14732716

GO term: smooth muscle contraction
A process in which force is generated within smooth muscle tissue, resulting in a change in muscle geometry. Force generation involves a chemo-mechanical energy conversion step that is carried out by the actin/myosin complex activity, which generates force through ATP hydrolysis. Smooth muscle differs from striated muscle in the much higher actin/myosin ratio, the absence of conspicuous sarcomeres and the ability to contract to a much smaller fraction of its resting length.
Identifier: GO:0006939
Synonyms: visceral muscle contraction
Parent terms: is a muscle contraction
